positive regulation of long-chain fatty acid import across plasma membrane
Mus musculus, Gene Ontology annotations

Any process that increases the rate, frequency or extent of plasma membrane long-chain fatty acid transport. Plasma membrane long-chain fatty acid transport is the directed movement of long-chain fatty acids across the plasma membrane. A long-chain fatty acid has an aliphatic tail containing 13 to 22 carbons.

Identifier: GO:0010747
Synonyms: positive regulation of plasma membrane long-chain fatty acid transport
Parent terms: is a regulation of long-chain fatty acid import across plasma membrane; is a positive regulation of transmembrane transport; is a positive regulation of long-chain fatty acid import into cell
Regulates: positively regulates long-chain fatty acid import across plasma membrane
Aspect: biological process
Evidence codes: IBA biological aspect of ancestor; ISO sequence orthology

Genes annotated directly (3):
- Acsl1 (acyl-CoA synthetase long-chain family member 1): involved in, ISO
- Acsl5 (acyl-CoA synthetase long-chain family member 5): involved in, IBA; ISO
- Acsl6 (acyl-CoA synthetase long-chain family member 6): involved in, ISO
